dorsal septopreoptic nucleus
Mus musculus (genes given as human orthologs), Harmonizome dataset Allen Brain Atlas Adult Mouse Brain Tissue Gene Expression Profiles

Set type: tissue
Association: gene-tissue associations by differential expression of gene across tissues
Measurement: gene expression by in situ hybridization

High expression (805):
CHEK1, LINS1, PRPS1L1, CYB561A3, ARHGAP4, ESR1, MC4R, ANKRD65, ZBTB14, P2RX1, TP73, PGD, MZF1, TBCE, APOA1, PUDP, IL4I1, MYD88, ZSWIM2, DSCC1, PPM1M, GTSF1L, SPINK1, MZT1, TBCK,
SETD5, NFRKB, GPR87, RPL10, COMMD8, PABPN1, CD38, SPCS2, RFTN1, MARCHF7, BAHCC1, CREB1, CASD1, BACE2, NCOA5, C19orf44, CHDH, OXT, GRIK1, CTNNA3, ENO4, C3orf18, OR9A2, DDOST, P3H3,
NUP88, CALCR, IGBP1, GNRH1, NGB, HTR4, ACO1, SAR1A, VPS51, RAB4B, PRKCSH, EXOSC6, YME1L1, DISC1, AMY2B, CBX7, COQ8B, WSB1, VKORC1L1, ACADVL, GPR101, DERL2, PDGFRA, TMEM9, IQCB1,
FHL1, KLHDC8B, TIAL1, PCDHAC1, CCDC180, RHBG, ARHGAP27, QPCTL, INS, SNTB2, CDCA7, GPC3, NMUR2, NGFR, CLPP, GAL, TMX4, CNTNAP2, CAPN7, XIRP1, XPO6, MEST, BRS3, CWH43, PIAS4,
EIF4E3, TXNIP, FNDC9, CLIP2, USP11, PRPF6, ODF1, VAV1, PARP8, TTLL8, S100PBP, VAX1, RXFP3, USP43, NUP205, TMEM222, HOOK2, PGR, ASTN1, INTS8, FGF23, CDK4, RBM14, CASP4, ATG4A,
BLOC1S2, LPAR5, TRAF3IP2, NPHP3, LRRC36, CLCA2, AQP5, GPR17, RNF215, OVCA2, UNC45A, RNF133, AGPAT1, GSX1, RBBP6, ALDH4A1, ZNF606, PCDH17, RNF25, SLC25A13, C14orf180, ICA1L, EXOC3, KDM5A, ACMSD,
ASB9, SH3BGRL, MTNAP1, TMEM212, C10orf90, DYNC2H1, GPLD1, ABCB10, GNAI2, ZMYND15, VSIR, EPS8L2, BMP10, ITIH3, ARMC10, PIERCE2, GEM, PDIA6, ZSCAN20, NMU, RBM4B, TBK1, HEATR1, NUDT16, MUC15,
THSD7B, RPN2, CSPG4, ERBIN, SPATA24, STARD3NL, TMX1, NLRC5, RPL35, PBX1, UQCC2, ZFP57, PDIK1L, TP53BP1, STPG4, ANGPTL7, LCA5, TCEA2, C12orf60, FIS1, CD300LD, CPB2, MAGEH1, SHISA2, DPY19L4,
AR, SFXN1, TTLL3, ERP44, TM4SF20, KCNK16, ALOX15, TMPO, RCN1, FGFRL1, PKD2L2, HESX1, ASB15, SP4, ANKRD39, CCNB3, MAP1S, RAB3B, AAMP, LY6H, SLC5A8, MSLN, EFNA5, XPO1, MINAR2,
TOM1, GRTP1, EFCAB9, ORMDL3, PRPF19, ASCL1, TRIB3, ZNF652, POPDC3, GNL3L, ADAMTS12, AHCY, DNAJA4, SNX33, ELP2, SKAP1, LMBR1, KISS1R, C1orf54, ZNF595, ATXN7L3B, POLQ, ZFR2, CCSER1, TRA2B,
ACY1, ADISSP, NTSR2, DICER1, SEC61B, TMEM138, PLA2G6, PARD3B, P2RY6, HOXA3, SND1, MCM8, TYMS, ADGRG1, CCDC82, TMCC3, POU2F2, CMTR1, ILF3, KLHL36, LRRC72, PDSS1, SZRD1, CD300C, NTS,
HAP1, CPLANE1, ANKRD13D, EEF1D, CNN2, OR52I2, GNL3, OPRK1, C16orf54, AK2, DNAJC11, CD8B, ERMAP, PCDHA11, ASB4, GOLGA5, DLK1, PTDSS2, NFATC3, RFXANK, ASIC3, HSPA13, BPIFA1, KCNH6, BCAP29,
AATF, ELMOD3, POT1, ANKMY2, TCF3, BBX, SCARF1, RNPC3, AMIGO1, TM2D3, DNAJB9, ITGA2B, KCTD10, GSTM3, TMEM179, HAUS6, PLPP7, AWAT1, CNGA4, EPX, BCL2A1, POF1B, P2RX3, ATP13A5, STARD4,
KCNE3, PPP1R14C, SNAPC1, ANGPT1, NYNRIN, SPMAP1, ARL4A, ZNF43, PGC, ETNPPL, ERP29, PAK3, DYNC2LI1, TSPAN10, UGDH, DOK2, AGBL3, MYO1H, NPEPPS, CYP24A1, AASDHPPT, ATP13A4, GAD2, N4BP1, PNOC,
TARBP2, ACOXL, FGF14, OMD, SPEF2, CPA4, GC, NENF, SLC68A1, CYP21A2, FSTL5, MYOCD, MEOX2, FLJ22184, DDX19B, LHX6, CASP6, ABCD1, TRHR, IFITM3, RPS12, DDX50, LOC728763, HNF4A, THOC3,
ZNF91, CLDN5, TMEM175, PPWD1, IDH2, USP37, POLE, SCML4, PGRMC1, MDC1, PHYH, DMTF1, TMEM273, PAM, CDH4, RAB9A, SPINT2, GTF2H2, SGCG, ARVCF, ORC5, SAMD14, MTHFR, TMEM106C, CYP2J2,
PRELID1, MAFK, SHC1, FRAT1, CROCC, AVP, TSLIG2, FZD2, FUT7, ZNF341, PACC1, NEU4, UCKL1, SARAF, CRH, TMEM164, TMBIM4, CCDC27, DISP3, USP24, TRIM42, LFNG, KCTD20, SLC15A4, IRX4,
CTDP1, SPAG11B, GET1, FAM120C, PLD3, LRP1B, ATG2B, KIAA1328, CD99L2, DNAAF5, PCDHGC4, HSD17B1, FAM90A1, PTBP1, KISS1, TEKT4, PSEN1, STK25, BAIAP3, NXPE2, EPYC, DCTN1, KLHDC10, MESP1, YTHDC1,
ALDH3A1, AGBL2, FLCN, UTS2, KLHL21, SAMSN1, C19orf38, LRFN5, SLC35F2, AGBL1, SLC24A1, SYT4, METTL1, VAT1, ACTRT2, UTP15, MYLIP, SWI5, PCSK1, ALDH16A1, SLC13A1, ADRM1, ALKBH8, BTLA, RPS27L,
CAV3, MLST8, PTPRH, TMEM209, TRH, NUDCD1, REST, UBE4A, PRLR, VPS28, AKR7A2, TFCP2, GTF3C2, DCAF7, TM7SF3, EDC4, TIFA, CADM1, FGFR3, PRMT1, ZC3H14, PODXL2, GBX1, TRAPPC2L, SLC17A9,
LRPAP1, CDK2, ALDOB, SPMAP2L, STAU2, ANKRD2, USP22, HMBS, NTAQ1, CEP55, SPAG16, ZNF467, SCARB2, OR8H1, PILRA, UNC5D, EMC6, SAP18, PCDHA10, TNPO1, FOXA3, OR4Q3, CEMIP2, GSTZ1, LANCL3,
SLC71A2, CST11, EBF2, POMGNT2, LOC728392, SNAPC3, ZFYVE27, VPREB3, NEO1, CRB1, SEC61G, RNASE9, CDH5, SCRIB, RPS3, TLR1, FSCN2, PCYOX1, SSR2, ZNF565, GABRG1, CUTC, COX18, ZNF483, CHORDC1,
ATRAID, BNC1, TRPV2, PEX5, CACNA1B, AS3MT, NKTR, GALNTL6, FAM193A, PCDH18, HYOU1, GAP43, NRP1, LIMS2, HDAC6, WDR46, FBXO10, PIGV, TDRD1, TRPM7, PRSS45P, ZMYM4, CACNA1D, COQ4, COL4A3,
SRSF3, DPP3, PNMA3, KLHL18, YY1, PGLYRP3, BLCAP, ASNSD1, ECI2, CLOCK, FAM20B, DNTT, SPAM1, QNG1, GON4L, CTSS, GSTP1, TMEFF2, FGF2, IGSF6, CIB2, GFRA3, ANKRD24, EXOSC7, ACVRL1,
ELFN1, PDXK, SRFBP1, POLA1, PRMT2, TEX22, SYT10, ETV4, NGRN, CSF3R, PEX12, GREB1, PHKA1, DYNLRB1, TMEM215, MTTP, TRPC5, KRI1, GTF2I, XRRA1, LRRC15, GALNT16, APOL2, ALG6, MSS51,
ACRBP, POLR1H, SRD5A1, ASL, CERS3, GUF1, A1BG, NALCN, ZFHX3, C1D, PCDH11X, SEC61A2, ADH4, RPL23, MESD, RHBDL1, C1GALT1C1, BCLAF1, GRHL2, MAGED1, OR11H6, TMEM190, E2F5, GALR2, SYNPO2L,
WT1, FXYD6, YBX2, GALNT2, LGALS8, GKAP1, MRGPRE, TSR2, RIMKLB, CPNE3, EPB41L4A, ZSCAN21, INSYN2A, HK2, TXNDC2, RPS6KA4, MAN2C1, SYNE2, CELSR3, BSCL2, SLC32A1, TAFAZZIN, CAPS2, ADAM29, FHL5,
SLC10A7, GPR50, BUB3, ARL10, AKAP8L, KRT8, CYP4F22, HACL2, ALX3, NTAN1, AK7, IPO9, TSHZ2, IL36A, CCL25, WDR33, CDH23, FCRLA, SMIM3, ARRDC1, NSG2, OSBPL9, ECT2, TMEM183A, GLRA2,
NOP16, KCNQ1, NR2F2, CFAP157, ADCY6, DENND6A, METAP1D, CXCL10, CHCHD3, ABHD8, NPB, EED, DNER, ABRACL, SLC35F5, PRDX4, RAB31, PEG10, RAB3GAP2, UCP1, TRAM1L1, TAB1, NKG7, SDC4, CCT7,
CNDP1, C1QB, PLCD3, GPR176, TMEM81, ZNF280D, HOXB4, OR1I1, AMPD2, HOXD10, BCL3, HDAC2, BARD1, CMIP, EPCAM, OTP, ABCB4, RBM5, POU5F2, MAST1, LOC100129924, NXPE4, POLR2D, NLGN2, VAPB,
SPAG7, ADGRF1, PGGT1B, SLC22A17, RNF138, LPAR3, ZNF692, SLC6A19, ANKRD1, MKLN1, BIRC3, PATZ1, METTL25B, CREB3L2, TMT1A, LZTFL1, RABIF, ANKRD27, SPINDOC, PRDM1, CRNKL1, DNMT1, UTP18, CACNG1, NNAT,
ZDBF2, CCDC121, MR1, P4HA2, LRRC55, AGER, MRPL50, B3GNT1, COL23A1, CTRL, SYNJ2BP, LRRD1, SCN3A, SEMA3C, KCNMB1, DDX39A, ATF7, GDPD3, KLF15, MST1, MTRF1L, MFSD2A, RSBN1L, SYTL4, RPS21,
ZKSCAN3, GPR146, PLEKHA8, UGT2B17, THAP4

Low expression (775):
NUP155 DNAI1 BFSP2 CEP85 B3GALNT2 DDX51 ZIK1 B3GNT4 FAAP24 PLEKHO1 NOX1 MFAP4 SNX7 SNAP23 AFF1 CCDC93 C1QL4 INSR TMEM87A HOXC5 MRPL55 DSN1 NIM1K WARS2 GTF2A1L
GCDH ZNF277 CCNI HYCC2 ADAD1 CLDN18 C1QTNF12 DBH MORN5 SARM1 TK1 FBXO48 LKAAEAR1 MON1A ORC1 FGD4 SP1 NUDT12 OSBPL7 ZBTB26 POLR2J ZNF526 TNKS2 ANAPC11 CYP4F12
HPS6 LUZP2 IFNB1 TUT4 VSIG1 LDHC RCOR1 CALU UBE2R2 DPP7 SECISBP2 OFD1 OR51I1 MED20 TLX3 ACOX2 PLA2G2D NUP210L BCDIN3D DMGDH ITGAX LRG1 NKAIN1 TANGO6 EFR3A
WNT10B NOTUM PHF21A CCDC102A TMEM208 SAPCD2 RBFA ZBTB43 DSP TRIM38 SLC29A2 LARP6 RABGEF1 LIPF UNC50 TAF7L STAT5A TMC5 POLR1B DNAH14 AQP11 ADAMTS17 TEX30 FHIP1A SNF8
CXCR6 LPXN SCEL MTCH2 B9D1 WDR89 TFIP11 POU4F2 HOXD1 RGS6 DOK4 BRI3 KIF1C RNF112 TRMO IL12B CIPC GPBAR1 CBY2 TOMM22 CRIPT VIPR1 YTHDF1 WDR70 CHRNA5
DHPS SERTAD3 ERI2 TRIM54 ZNF322 PLAA CIAPIN1 TEPSIN CHCT1 FCRL1 ITIH4 GRAP KIF6 PARG ADIPOR1 POLA2 CIMIP2B TBX22 MRPL18 DDX49 IL9R KIF20A IKZF5 ARAP2 DTX2
LYPLA2 ZNF326 GBGT1 SLC4A10 RXRB TUFM C6orf47 EN1 MBD1 TMEM184C CDKL3 TENT4A UGT1A4 F5 FAM89A PSCA MTPAP PLA2G2E TREML2 TAPT1 YBX3 TRIML1 CRISP1 CTR9 MUCL3
ARL14EPL TBC1D32 CCDC134 NPM2 OLIG3 TOPBP1 DENND1C ARSA SUN1 SLC37A2 ZC3HAV1 NOTCH1 MTERF1 RHOJ ANKRD12 ENO1 ARB2A SUSD1 NLRP6 ZNF275 SSNA1 DAPK3 SSTR3 GRINA NR6A1
DIRAS2 SCNN1B BRAF SLC3A2 RWDD4 HPS3 MTUS1 FBXW5 GXYLT2 TRNAU1AP EME1 TTC23 SPATA4 KCTD18 WDR76 TCF19 JSRP1 DDX21 TEP1 ZNF780B FAM124B RRAGA TMEM106A TMEM220 ABCB6
MRPL53 NECAB3 IGFBP6 TUBB1 ALG10 PIRT RP1 GNB5 DOCK7 FUT2 LAMC2 UBE2B HDHD3 CNST F13B FBLN5 SAMD15 NRN1L PPM1L TUSC1 WDR44 POLR1C MAD2L2 CCDC43 MOB3C
INTS6L YOD1 IQUB ACOT9 CHMP3 TBX19 ABHD16B SEC14L4 NEUROD1 KLHL27 ZNF558 CCDC174 ABTB2 NAIF1 ROBO2 STAP1 GPR4 RPA3 NTNG2 CACNB4 BLZF1 CLEC4F MAP1LC3A CIITA ABCC1
SFTPD ISCA2 UBAP1 C2CD3 CPD KIAA0825 DHX37 SCUBE1 ARHGAP44 DGLUCY PSMD7 NCAPD3 UCP3 USP42 PRDM15 ELOA ERF TREH SYTL1 KRT39 GDF7 GLRA4 CLDN17 ZFP2 SPRY3
PRSS36 NDUFB3 COX17 SLC7A8 WDR73 IFT20 HOXB9 COPS9 IL12RB1 TTC21A REL FAM163A MLYCD IGLON5 BCL2L13 ARHGAP9 TAS1R2 RNF181 KRT35 LOC101928761 POPDC1 TGIF2 CORO1B ARHGEF2 UBALD2
YRDC KCTD15 APBB2 ROBO4 LIAT1 KAZALD1 GLI2 ACBD6 PTCD3 MICOS10 SYTL2 PRM3 LYST SH3BGRL2 STK39 ZBTB18 THEM4 MRPL16 SORT1 IFI35 NCAPD2 ASPRV1 YPEL5 FYCO1 SCX
KIF21B CEP43 EPG5 FBXL9P TDRD9 FOXI2 TMEM102 POLI FITM2 ATG7 DUOX1 TAS2R38 PDZD8 H2BC18 ITPKB LRBA DEPDC1 KRT1 TTC9 MAP1A TRAPPC6A PLS1 NKAP SLC16A12 ZFC3H1
LOC728637 LOC390937 INSYN1 RAB34 NPAS3 DESI2 METRNL DCBLD2 UBE2G1 COXFA4 HEATR3 MSH3 IMP3 ESF1 CARNMT1 NAALADL1 TCF23 MICU1 CNGA1 TCAIM EXOC2 CUL3 ZNF235 CKM CLMB
SOCS4 MYO6 FBXO41 PRRG1 GTF2E1 ANGPTL6 PANK1 ZFAND1 UBA3 POLG2 SEC23IP C6orf163 TRAK1 CDS1 KRT77 ADCK2 NUMB COASY ATXN7L3 C16orf86 GORAB NDUFB6 PSRC1 KMT5A TMEM177
LYRM1 SLC41A1 ZNF180 TPX2 EDN3 EDEM2 CAPN3 POLR3G RARRES1 ZNF638 MYBPHL SLU7 C8orf82 AGMAT NACC1 KCNJ11 YIF1B DDX20 C1QTNF5 PELP1 CAPN1 NUAK2 UBXN2B ZNF704 PEX16
GAS2 F11 EPPK1 YTHDC2 TTLL7 CLIP1 SPAG9 DDHD2 AMZ1 LYSMD2 ACTA1 TBC1D22A HAUS3 RAB3IP ARHGAP10 SMARCC1 POLR3A KLHL30 PGBDF TXNRD3 NDUFA9 IPPK ATP2B2 HPGD KLK7
ATP6V0D2 CDCP2 CHRD ZBTB38 ORC6 CDK5RAP2 SOAT1 CD40LG KLHDC7A ABCA5 RNF222 VSIG10 DCP2 ACY3 MAPKAPK3 ETV1 MATN2 CDC42BPB UPP2 OCEL1 INSM2 DRG2 MCM9 PPM1H RBKS
NOBOX PSMD10 C11orf52 PPIL4 HEXA IRF4 MRPL41 REN MCM2 DAB2 GFOD1 NMRK2 WDR83 RAP1GAP2 POLE4 KCNJ3 R3HCC1L MYBL2 SERINC2 SGF29 RANBP17 COQ10A CD8A ATP5MC1 NDUFA3
PC CSRP3 SCAMP2 GARRE1 GPR155 AHR SLC35D3 FGFR1OP2 SERF2 TMEM243 WDR19 TMEM154 RIMS1 SESN2 GATAD2A CITED2 LOC100129520 EVC2 ZNF787 SPDYA PIK3C2A BORCS8 DDX46 ICA1 PEBP1
KLF8 CYTH1 RBM41 TYMP PRSS38 LRRK1 VCPIP1 DCLK1 ESCO2 PCDHGB1 SYN1 NIBAN2 TMEM107 RAB11B TOP1 NSRP1 TBC1D12 RTF2 PLSCR5 TOMM34 ARL6IP6 SLC25A36 CD14 PGBD5 NCKAP1
MRPL57 SPA17 DUSP29 SKIC3 HEBP1 ZNF672 C11orf87 OR51T1 ATP4A SI TNFSF12 BUD23 NEIL3 UPP1 VTI1A MRPS33 FBXL15 HAO1 FNDC4 ADCY9 SLC25A22 POFUT1 SLFN12L C3orf62 EPN3
CD70 ABHD6 MAN2A1 SPESP1 TFDP2 CEACAM19 ZDHHC24 ARAP1 AIMP1 CPAP SUGCT GATA6 APAF1 CABCOCO1 RSL24D1 SLC16A1 SPATC1 C16orf78 IGF1R S100A8 BIN1 PLA2G4D RPS6KA3 SACK1F TRIM33
TEKT5 PFKFB1 OTUD4 ISM1 CD164L2 VWA5B1 VGLL4 TMEM62 MED18 PARP1 GM2A MPV17 SORD SNPH RAB37 TXNL4B ABRA ABCE1 TGFBRAP1 TRAF3 GLT8D2 TYK2 SCN1B ZBTB45 DHDH
HDAC4 RAMAC RUNDC1 IWS1 PYCR1 CSGALNACT2 SH3GL2 FNBP4 DBNDD2 TMPRSS12 KLC4 MSL2 PCCB PTPN3 TDRP ITGA7 CENPI SMG8 ZNF507 COQ8A PLXDC1 BFSP1 SUN3 RIBC1 FUT9
SLC34A3 ZBTB25 HNRNPH2 C10orf71 HARBI1 CYFIP2 DLC1 KRT18 FAABTP CRTC1 ME3 MAD2L1BP PYROXD1 ITPKA JAK3 ASAP1 C1RL MMS22L JPH1 PCDH9 LYSMD1 GGT6 TXNL4A CISD3 NFKBIB
CFAP276 MME THEM6 LCLAT1 WRN GPR84 RASSF6 PRX SUN2 ELP4 ATG4C ACBD7 MIEF1 SPIRE2 PSMD2 MORC4 NAXE QRFPR DHX36 TMEM139 SALL2 MAN2A2 GLT1D1 INPP4A MAP7D1
ZNF707 RNF126 ING1 TRIAP1 BRAP ATP6V1F MLXIP EBAG9 ADD2 KRT6B PRCP SPATA33 PDGFA NOL9 GCM1 AHDC1 COMMD9 RIIAD1 RNF220 ESRP2 CCDC85B USP49 CDV3 RETREG3 TSFM
CTDNEP1 HSPB6 GDF11 STARD9 ASIC5 COL5A1 NABP1 HTRA4 CCDC110 FES RARB ECSIT FBXW9 DHRS7B FOXP3 SRSF9 CCDC87 FBLN7 GAREM2 CNDP2 SLC2A3 ZNF354C G2E3 CRLF1 UBXN1
